Organism: Mus musculus
Source: miEAA, miRBase Seed family mature

microRNAs (1):
- mmu-miR-3106-3p

microRNA set: CUGCCUA
